GO term: polynucleotide 5'-phosphatase activity
Species: Bos taurus
Database: Gene Ontology annotations
Description: Catalysis of the reaction: a 5'-phosphopolynucleotide + H2O = a polynucleotide + phosphate.
Identifier: GO:0004651
Parent terms: is a phosphatase activity
Child terms with annotated genes: mRNA 5'-diphosphatase activity (1); mRNA 5'-triphosphate monophosphatase activity (1)
Aspect: molecular function
Evidence codes: IBA biological aspect of ancestor; IEA electronic annotation; ISS sequence or structural similarity

Genes annotated directly (2):
- RNGTT (RNA guanylyltransferase and 5'-phosphatase): enables, IEA
- DUSP11 (dual specificity phosphatase 11): enables, IBA; IEA; ISS

Further genes annotated to more specific terms (1):
- DXO (decapping exoribonuclease)
